# acute intermittent porphyria

Organism: Danio rerio
Source: Alliance of Genome Resources disease annotations
Evidence codes: IEA electronic annotation

An autosomal dominant porphyria that is due to a deficiency of HYDROXYMETHYLBILANE SYNTHASE in the LIVER, the third enzyme in the 8-enzyme biosynthetic pathway of HEME. Clinical features are recurrent and life-threatening neurologic disturbances, ABDOMINAL PAIN, and elevated level of AMINOLEVULINIC ACID and PORPHOBILINOGEN in the urine.

Associated genes (3):
- alas2 (5'-aminolevulinate synthase 2): marker via orthology, IEA based on ALAS2 (Hsa)
- hmbsb (hydroxymethylbilane synthase, b): implicated via orthology, IEA based on HMBS (Hsa); IEA based on HMBS (Hsa), Hmbs (Mmu)
- hmbsa (hydroxymethylbilane synthase a): implicated via orthology, IEA based on HMBS (Hsa)

Identifier: DOID:3890
Synonyms: acute intermittent porphyrias; AIP; AIP - acute intermittent porphyria; hydroxymethylbilane synthase deficiency; PBGD deficiencies; PBGD Deficiency
Parent terms: is a acute porphyria; is a Hepatic Porphyrias
